Alcohols
Homo sapiens, Harmonizome dataset CTD Gene-Chemical Interactions

A compound in which a hydroxy group, -OH, is attached to a saturated carbon atom. (Chemical Entities of Biological Interest Ontology, CHEBI_30879)

Link: http://ctdbase.org/detail.go?type=chem&acc=D000438
Set type: chemical
Association: gene-chemical associations by manual literature curation
Measurement: association by literature curation

Genes (19):
ADH5, AKT1, ALB, CEBPA, CYP2E1, CYP3A4, FOS, FSHB, FTL, LHB, MAPK1, MAPK3, NOS3, SHBG, SLC6A3, SNCA, SULT2A1, TNF, UROD
